Organism: Drosophila melanogaster
Source: Gene Ontology annotations
Aspect: biological process
Evidence codes: IMP mutant phenotype

Genes annotated directly (1):
- ci (cubitus interruptus): involved in, IMP PMID:18633350

GO term: positive regulation of epithelial cell differentiation
Any process that activates or increases the frequency, rate or extent of epithelial cell differentiation.
Identifier: GO:0030858
Synonyms: up regulation of epithelial cell differentiation; up-regulation of epithelial cell differentiation; upregulation of epithelial cell differentiation
Parent terms: is a regulation of epithelial cell differentiation; is a positive regulation of cell differentiation
Regulates: positively regulates epithelial cell differentiation
